Organism: Homo sapiens
Source: Harmonizome dataset TargetScan Predicted Conserved microRNA Targets
Set type: microRNA
Association: target gene-microRNA associations predicted using conserved miRNA seed sequences
Measurement: association by computational motif search

Genes (124):
- GRAMD2B (GRAM domain containing 2B)
- LIMCH1 (LIM and calponin homology domains 1)
- MGAT2 (alpha-1,6-mannosyl-glycoprotein 2-beta-N-acetylglucosaminyltransferase)
- TMEFF2 (transmembrane protein with EGF like and two follistatin like domains 2)
- TNFRSF10D (TNF receptor superfamily member 10d)
- VSIG1 (V-set and immunoglobulin domain containing 1)
- MCM9 (minichromosome maintenance 9 homologous recombination repair factor)
- ITCH (itchy E3 ubiquitin protein ligase)
- CYP26B1 (cytochrome P450 family 26 subfamily B member 1)
- FBXO22 (F-box protein 22)
- PAPPA (pappalysin 1)
- MMP10 (matrix metallopeptidase 10)
- TGFBR2 (transforming growth factor beta receptor 2)
- STAT5B (signal transducer and activator of transcription 5B)
- HNRNPA1 (heterogeneous nuclear ribonucleoprotein A1)
- ATOSA (atos homolog A)
- ATP2A2 (ATPase sarcoplasmic/endoplasmic reticulum Ca2+ transporting 2)
- DRAM1 (DNA damage regulated autophagy modulator 1)
- CDH2 (cadherin 2)
- ATAD1 (ATPase family AAA domain containing 1)
- CT62 (cancer/testis associated 62)
- SAMD5 (sterile alpha motif domain containing 5)
- IRF2BP2 (interferon regulatory factor 2 binding protein 2)
- RNF13 (ring finger protein 13)
- SRF (serum response factor)
- RGS20 (regulator of G protein signaling 20)
- ZNF652 (zinc finger protein 652)
- PBX1 (PBX homeobox 1)
- ELMO2 (engulfment and cell motility 2)
- CTLA4 (cytotoxic T-lymphocyte associated protein 4)
- RELL1 (RELT like 1)
- TOM1L2 (target of myb1 like 2 membrane trafficking protein)
- HCN4 (hyperpolarization activated cyclic nucleotide gated potassium channel 4)
- CNOT2 (CCR4-NOT transcription complex subunit 2)
- RORA (RAR related orphan receptor A)
- TRAF7 (TNF receptor associated factor 7)
- TMEM255A (transmembrane protein 255A)
- SUV39H2 (SUV39H2 histone lysine methyltransferase)
- NPAS3 (neuronal PAS domain protein 3)
- RIOX2 (ribosomal oxygenase 2)
- TBC1D30 (TBC1 domain family member 30)
- CPED1 (cadherin like and PC-esterase domain containing 1)
- RANBP9 (RAN binding protein 9)
- MS4A7 (membrane spanning 4-domains A7)
- WASHC4 (WASH complex subunit 4)
- ZNF397 (zinc finger protein 397)
- CCNT2 (cyclin T2)
- MAEA (macrophage erythroblast attacher, E3 ubiquitin ligase)
- ANO6 (anoctamin 6)
- MAPRE1 (microtubule associated protein RP/EB family member 1)
- NT5C2 (5'-nucleotidase, cytosolic II)
- ARHGEF6 (Rac/Cdc42 guanine nucleotide exchange factor 6)
- FLRT2 (fibronectin leucine rich transmembrane protein 2)
- FBXW11 (F-box and WD repeat domain containing 11)
- ZNF248 (zinc finger protein 248)
- PIAS3 (protein inhibitor of activated STAT 3)
- FOXN2 (forkhead box N2)
- CPEB3 (cytoplasmic polyadenylation element binding protein 3)
- C1QL3 (complement C1q like 3)
- TACC1 (transforming acidic coiled-coil containing protein 1)
- ARX (aristaless related homeobox)
- BCL2L14 (BCL2 like 14)
- TMCC1 (transmembrane and coiled-coil domain family 1)
- EML4 (EMAP like 4)
- PAFAH2 (platelet activating factor acetylhydrolase 2)
- KCMF1 (potassium channel modulatory factor 1)
- SBK1 (SH3 domain binding kinase 1)
- TBC1D15 (TBC1 domain family member 15)
- USP8 (ubiquitin specific peptidase 8)
- EPB41L1 (erythrocyte membrane protein band 4.1 like 1)
- MEGF9 (multiple EGF like domains 9)
- CHMP5 (charged multivesicular body protein 5)
- TNKS (tankyrase)
- ARL2BP (ARF like GTPase 2 binding protein)
- PEG3 (paternally expressed 3)
- UBFD1 (ubiquitin family domain containing 1)
- ERCC6L2 (ERCC excision repair 6 like 2)
- PBX3 (PBX homeobox 3)
- KLF12 (KLF transcription factor 12)
- FOXF2 (forkhead box F2)
- CD86 (CD86 molecule)
- TMEM121B (transmembrane protein 121B)
- CHL1 (cell adhesion molecule L1 like)
- CAPRIN1 (cell cycle associated protein 1)
- RHPN2 (rhophilin Rho GTPase binding protein 2)
- MBNL1 (muscleblind like splicing regulator 1)
- MRPS25 (mitochondrial ribosomal protein S25)
- ADAM12 (ADAM metallopeptidase domain 12)
- LEMD2 (LEM domain nuclear envelope protein 2)
- CD2AP (CD2 associated protein)
- RER1 (retention in endoplasmic reticulum sorting receptor 1)
- DTNA (dystrobrevin alpha)
- FOXA1 (forkhead box A1)
- MYT1L (myelin transcription factor 1 like)
- KMT2D (lysine methyltransferase 2D)
- ADAM10 (ADAM metallopeptidase domain 10)
- ZNF365 (zinc finger protein 365)
- KHNYN (KH and NYN domain containing)
- USP31 (ubiquitin specific peptidase 31)
- TSPOAP1 (TSPO associated protein 1)
- GJC1 (gap junction protein gamma 1)
- INSIG1 (insulin induced gene 1)
- NDST1 (N-deacetylase and N-sulfotransferase 1)
- AEBP2 (AE binding protein 2)
- CRISPLD1 (cysteine rich secretory protein LCCL domain containing 1)
- PIP5K1C (phosphatidylinositol-4-phosphate 5-kinase type 1 gamma)
- RBM41 (RNA binding motif protein 41)
- GALNT1 (polypeptide N-acetylgalactosaminyltransferase 1)
- JDP2 (Jun dimerization protein 2)
- NWD2 (NACHT and WD repeat domain containing 2)
- FZD4 (frizzled class receptor 4)
- TMPRSS13 (transmembrane serine protease 13)
- CSRNP3 (cysteine and serine rich nuclear protein 3)
- ZBTB41 (zinc finger and BTB domain containing 41)
- ZHX3 (zinc fingers and homeoboxes 3)
- MLLT1 (MLLT1 super elongation complex subunit)
- THRB (thyroid hormone receptor beta)
- ANKIB1 (ankyrin repeat and IBR domain containing 1)
- MLLT6 (MLLT6, PHD finger containing)
- PRKCE (protein kinase C epsilon)
- DSTYK (dual serine/threonine and tyrosine protein kinase)
- CLSPN (claspin)
- KLHL24 (kelch like family member 24)
- PLXNA2 (plexin A2)

Set: hsa-miR-496
microRNA 496. microRNAs (miRNAs) are short (20-24 nt) non-coding RNAs that are involved in post-transcriptional regulation of gene expression in multicellular organisms by affecting both the stability and translation of mRNAs. miRNAs are transcribed by RNA polymerase II as part of capped and polyadenylated primary transcripts (pri-miRNAs) that can be either protein-coding or non-coding. The primary transcript is cleaved by the Drosha ribonuclease III enzyme to produce an approximately 70-nt stem-loop precursor miRNA (pre-miRNA), which is further cleaved by the cytoplasmic Dicer ribonuclease to generate the mature miRNA and antisense miRNA star (miRNA*) products. The mature miRNA is incorporated into a RNA-induced silencing complex (RISC), which recognizes target mRNAs through imperfect base pairing with the miRNA and most commonly results in translational inhibition or destabilization of the target mRNA. The RefSeq represents the predicted microRNA stem-loop. [provided by RefSeq, Sep 2009] (NCBI Entrez Gene Database, 574454)
Link: http://www.targetscan.org/cgi-bin/targetscan/vert_70/targetscan.cgi?mirg=hsa-miR-496
